L-histidine transmembrane import into vacuole
Schizosaccharomyces pombe, Gene Ontology annotations

The directed movement of L-histidine into the vacuole across the vacuolar membrane.

Identifier: GO:0090513
Parent terms: is a basic amino acid transmembrane import into vacuole; is a L-histidine transmembrane transport; is a L-histidine transport
Aspect: biological process
Evidence codes: IMP mutant phenotype

Genes annotated directly (2):
- avt5 (vacuolar amino acid transmembrane transporter Avt5): involved in, IMP PMID:20388511
- vba2 (vacuolar amino acid uptake transporter): involved in, IMP PMID:20944394
